Transcription factor: GPBP1L1 (GC-rich promoter binding protein 1 like 1)
Species: Homo sapiens
Database: ChEA3 tissue library, osteoblast
Content: genes co-expressed with the factor in samples of this tissue

Co-expressed genes (300):
ZNF12 ZKSCAN1 TM9SF2 ZNF84 TMCC1 FEM1B ZMYM5 ZNF134 BRD10 ZNF248 UBN2 CDK13 BRAF ZKSCAN8 ZMYM2 COG3 TRAPPC11 ARID4B BCLAF3 RNF103 SENP6 TMEM260 ZC3H11A TTC14 MIA3
SS18 ZNF329 MON2 PSEN1 EXD2 DNAJB14 MRPS31P5 SOS1 TRIM13 LCA5 GPATCH2L ZNF234 POLI SEL1L ZBTB1 WDR11 ZNF615 RALGAPB CCNT2 SPRED1 GOLM2 UBR2 FNDC3B ANKIB1 ZNF181
RNF19A DMTF1 DAAM1 ATF6 RNF139 ZNF260 RCOR3 BBX RBAK TMEM106B ZXDB MED23 BPTF SKIL CMTR2 KIDINS220 ZNF800 ZNF112 EFR3A DCAF10 SPIN3 ZNF224 FBN1 KMT2E SCAF11
ZBTB40 ZMYM6 YTHDF3 RIC1 KMT5B CATSPERE ZNF623 ZNF18 TTBK2 CLDN12 KRIT1 ZBTB11 CASD1 MPDZ KDM5B ZNF160 PLEKHA8 ZNF322 TAF1 ZNF140 CLCC1 TRPC1 ITGAV ATRN UBE4A
DOP1A RNF217 HELZ VPS50 PUM1 PLGLB1 DCAF17 MTDH RIMOC1 CDC42BPA RP11-295P9.13 PRSS23 ZNF75D TTC17 GATAD1 ZFC3H1 MORC3 TTC13 TBCEL MIA2 SH3YL1 CLDN18 SUDS3 GPR135 LONP2
KIAA0232 PPM1A AGO4 LMF1 ZNF638 DNAJC16 MARCHF6 NF1 ITSN2 NSD3 ATF2 WDR26 USP40 RALGAPA1 DCAF5 CASK PLEKHM3 VWA8 FBXO3 KLHL27 TNKS2 TRIM4 LATS1 N4BP1 GLS
ATAD1 XPOT LPGAT1 RRAGB ZRANB1 EFCAB13 SOS2 TMEM184C NAA30 RNF146 ATP11B ITFG1 EPS15 ZNF671 ZNF287 ZNF189 FRS2 ULK2 RAB3GAP2 ADAM10 INPP4A RAB11FIP1P1 ZNF529 ZNF655 ZNF251
FBXO42 ZNF225 PFN1P2 ZNF25 PHF20L1 SLC9D1 RNF170 CAPN7 GSK3B SNX13 PDCD6IP BTAF1 NUFIP2 SLC39A6 RBM39 POGLUT1 DCUN1D4 ZNF780B ZNF182 ZNF418 HECTD1 RNPC3 S100PBP NFAT5 PTPRM
EDEM3 TEP1 PTAR1 UBE3A AKAP11 INO80D ARB2A ATOSA SIKE1 SAMD8 ZNF514 SGPP1 MKLN1 KLHDC1 PHKB CHD9 PCNX1 CMTM4 KIAA0753 BMPR2 SKIC3 JMY KIRREL1 LRRC37A16P KLHL9
ARID4A SPG11 TRIP11 FNBP4 SNRK MED13 WDFY3 MAP4K5 MICU3 FHIP2A ZNF33A MEX3C NAPEPLD VPS13A USP42 SETD2 CAMSAP2 ZMYND11 CCDC186 KBTBD7 RAB2B ZFYVE9 SNX14 ZNF197 RBM48
N4BP2L2 TASOR USP34 ZNF449 TBC1D20 RAD17 KLHL36 RBM33 RANBP2 TNKS NCKAP1 CLTCL1 ZNF154 ZNF577 ZNF737 HMBOX1 ZNF879 ZNF235 EIF4G3 AFF4 PLG DHX32 FAM13B TBC1D12 CARF
PIKFYVE NBPF12 PLA2G12A PRR14L ATXN7 EP300 ZNF624 AFTPH PRKAR1A FYRD1 SLC66A3 ZFAND5 ARFGEF1 COG5 PTPN21 BICRAL OMA1 TMEM267 CGGBP1 HECTD4 ZNF566 VPS36 GON4L SCYL3 ZNF461
